Choroid plexus cells, Brain
Mus musculus, singleCellBase

Papers: Single-cell transcriptomic profiling of the aging Mouse brain | Human iPSC-derived mature microglia retain their identity and functionally integrate in the chimeric Mouse brain | Single-Cell Profiling Shows Murine Forebrain Neural Stem Cells Reacquire a Developmental State when Activated for Adult Neurogenesis
Tissue: Brain

Markers, PMID 31551601 (1):
- NA

Markers, PMID 32221280 (2):
Ecrg4, Lcn2

Markers, PMID 32783944 (1):
Ttr
